PMC6476481-bmb-52-181.nxml--DUB ZUP1
Homo sapiens, Enrichr library Rummagene transcription factors

Study: PMC6476481
Set type: gene sets mined from supplementary tables of open-access papers
Resource: https://rummagene.com/

Genes (16):
USP14 USP10 USP28 BAP1 USP22 UCHL5 USP4 USP21 USP5 UCHL1 USP18 USP39 OTUD7B USP41P USP8 USP7
